# PBMC-L1-CD8+ T Cell

Organism: Homo sapiens
Source: Enrichr library Azimuth 2023
Set type: marker genes of a cell type
Resource: https://azimuth.hubmapconsortium.org/

Genes (9):
LINC02446, CD3E, TRAC, CD3D, CTSW, HCST, CD3G, TMSB10, CD8A
